Relations of Homo sapiens TMEM114 in curated interaction databases, through Pathway Commons

TMEM114 interacts with EMP1 (IntAct/BioGRID) [PMID 32296183]; EPS15 (IntAct/BioGRID) [PMID 35044719].